Organism: Gallus gallus
Source: Gene Ontology annotations
Aspect: molecular function
Evidence codes: IEA electronic annotation; ISS sequence or structural similarity

Genes annotated directly (1):
- DNA2 (DNA replication helicase/nuclease 2): enables, IEA; ISS

GO term: deoxyribonuclease (pyrimidine dimer) activity
Catalysis of the endonucleolytic cleavage near pyrimidine dimers to products with 5'-phosphate.
Identifier: GO:0033892
Parent terms: is a DNA endonuclease activity; is a hydrolase activity, acting on ester bonds
